# congenital stationary night blindness autosomal dominant 2

Organism: Homo sapiens
Source: GenCC gene-disease validity submissions

Genes (1):
- PDE6B (phosphodiesterase 6B): limited (autosomal dominant, Ambry Genetics); strong (autosomal dominant, Labcorp Genetics (formerly Invitae)) PMID:8075643 PMID:12641462; strong (autosomal dominant, G2P) PMID:8075643 PMID:24760071; strong (autosomal dominant, PanelApp Australia) PMID:7599633 PMID:8075643

Identifier: MONDO:0008099
